Disease: combined oxidative phosphorylation deficiency 36
Species: Homo sapiens
Database: GenCC gene-disease validity submissions
Identifier: MONDO:0054781

Genes (1):
- MRPS2 (mitochondrial ribosomal protein S2): limited (autosomal recessive, Ambry Genetics); limited (unknown, Labcorp Genetics (formerly Invitae)) PMID:20877624 PMID:29576219; strong (autosomal recessive, PanelApp Australia) PMID:29576219 PMID:34991560; strong (autosomal recessive, G2P) PMID:29576219
